Organism: Homo sapiens
Source: Harmonizome dataset DISEASES Text-mining Gene-Disease Association Evidence Scores 2025
Set type: disease
Association: gene-disease associations from automated text-mining of biomedical literature
Measurement: association by text-mining

Genes (66):
FYB2, PPM1N, CLEC18A, C10orf90, NPIPA3, KLF7, ADAMTSL1, KRT9, IFNA2, SPRR1A, ARVCF, FCMR, FBN3, SEMA4B, CAPN14, PKP4, PLXNB3, LMTK1, RARRES1, PAX6, MUC21, SPRR1B, SCGB3A1, PLD6, MUC3A,
SPRR3, KRT10, MUC20, TP53, CERS4, G3BP2, PI16, ALDH3A1, XRCC3, MYOF, MUC7, MUC5AC, CCIN, CIB1, ZSCAN16, NPIPA2, HSPA6, HGD, MMP25, KLK7, WNT9A, PERP, KRT222, FLG2, DMBT1,
KRT1, PSAP, KRT40, MMP24, MMP28, ASAH1, PITX1, JUP, CYP1A1, NR2F1, EHF, ZSCAN31, KERA, TRPV3, GABBR2, CYLC1

Set: Pinguecula
